lung cancer cell line
Homo sapiens, Harmonizome dataset TISSUES Text-mining Tissue Protein Expression Evidence Scores

Set type: tissue
Association: protein-tissue associations from automated text-mining of biomedical literature
Measurement: association by text-mining

Genes (1642):
PCSK9, EGFR, TP53, ATP2C1, CASP3, AKT1, BAX, MUC5B, ANXA5, BIRC5, CXCL8, NRAS, CDH1, HRAS, CFTR, KRAS, CASP9, H2AX, PARP1, CASP8, CCND1, CDKN1A, TNFSF10, BCL2L1, PTGS2,
IL1B, MET, MMP2, TNF, MMP9, DUS2, JUN, NFKBIA, TOP1, CCNB1, MTOR, ERBB2, HDAC9, STAT3, ABCC3, CDK4, HSP90AA1, CDKN2A, ICAM1, ATM, XIAP, PTEN, ERCC1, CDK2, CHEK1,
FHIT, TGFB1, SRC, BCL2, PLAU, MDM2, CDC25C, HIF1A, PRKDC, ERBB3, ABCB1, EML4, VEGFA, PCSK7, RASSF1, MYCL, MAPK8, FN1, ZEB1, RBM5, IGF1R, TYMS, DDIT3, NDUFC2, MVP,
ABCG2, MAPK3, HNRNPA2B1, TERT, GRP, HBE1, BCL2L11, CDK1, PTGES, PLK1, CDK6, EIF2AK3, CAT, BECN1, POLD4, STK11, IL6, ABCC1, RRM1, NR3C1, DNMT3B, SEZ6L, MCRIP2, ALDH1L1, PRDX1,
PPARG, IRF3, RELA, PROM1, ALDH1A1, RIGI, CSF2, STAT1, MAP2K1, FASLG, DNTT, ALK, SRSF1, KEAP1, TNFRSF10B, RAD51, ELANE, DNMT1, DIABLO, AIFM1, AREG, DEFB4A, ADPGK, ATG5, CDC25A,
MYC, KAT5, OGG1, GADD45A, TUSC1, CXCL5, SOD2, SFTPC, IFNA1, PTHLH, NQO1, BIRC7, HMOX1, SMAD2, CD44, RASSF8, PCNA, HSPA4, TJP1, CDH2, RPS6KB1, DCK, CIMIP1, RARB, RB1,
MAPK14, CYP1A1, KRT8, AXL, CASP7, SKP2, CAV1, CCL2, BIRC3, CALU, MMP7, CTNND1, PIK3CA, ATXN3L, PROS2P, ADH5, TXN, BIRC2, MX1, ANKRD18A, ADAM17, MSANTD3, SNX1, KDR, RAC1,
ANXA1, GSTP1, CADM1, CRYZ, DECR1, TNFRSF1A, NEMF, RAC3, SECISBP2L, IGF1, H3-7, H3-3B, H3-3A, VEGFC, F2RL1, CREB1, ABI3BP, NKX2-1, PRDX5, JAK2, NFE2L2, MIR21, ASB8, ANXA2, NMBR,
MAP4, IFNL1, HDGFL3, CD46, RALBP1, LAYN, CDKN1B, MUC1, APAF1, POLD3, MUC2, FGF2, HDAC1, PXN, ZHX2, XPA, IGFBP3, HSF1, MIR98, HPGD, PLA2G4A, MYO18B, IGSF3, FLT1, TXNRD1,
TLCD3A, DDX19A, SSTR2, SFTPA1, CYP1B1, NKX2-8, CT83, RPS6KA1, TYRO3, USP47, CCND3, TUBA1A, SIPA1L2, ITPRIPL2, WNT7A, PNMA1, RGS11, ALDH3A1, TWIST1, GSTA1, HOXD3, KIF5B, EIF4EBP1, ALB, TIMP2,
CLCA1, LRP1B, HIPK4, PRMT5, RIOX2, MTA1, SKA2, RHOB, HNRNPC, CXCL10, AXIN1, WIF1, HK2, SMAD3, HNF4A, SCGB1A1, DNAH8, RUNX3, GSTA3, TNFRSF10A, IL1A, GSTA4, GSTA2, GPX1, EPHA2,
FADD, IGHV3-30, HNRNPDL, ISG20, OCLN, RAB5A, HDAC6, MAP2, KHDC4, CCNE1, EZH2, MIRLET7C, TIMMDC1, RPSA, CHRNA4, RRM2, TLR4, FOS, CCDC6, EZR, RECK, SCNN1A, PLG, SLPI, ZFC3H1,
F2, GAPDH, TGFBR2, IL24, JAK1, SEBOX, EGR1, TP53I3, TOP2A, TUBA1B, CALCA, HLA-B, MAPK9, SMAD4, SLC28A1, GPX5, ERBB4, TRIM28, CFLAR, RET, GPX4, ABCA3, DUOX1, H4C3, H4C2,
H4C1, H4C6, H4C5, H4C4, H4C12, H4C11, H4C9, H4C8, H4C15, FZD9, H4C14, DHFR, H4C13, B3GNT7, H4C16, MIR17, INTS7, PPP2R1B, RARS1, GSR, AURKB, MTMR11, COL18A1, IFNB1, RHAG,
DDB2, CTSL, ING4, DEPDC1B, USP25, SIRT1, TUSC2, SP1, CASP2, ITGA3, XRCC6, TOP2B, ACE2, AKT2, ATR, PEBP4, IL22RA1, CAMP, PLK3, PTPA, DUSP6, BRCA1, IFNL2, SNAI1, XPC,
ELAC1, EIF5A, E2F1, ERCC4, MED12L, SMARCA4, CCNL2, NPRL2, CHRNA5, AIMP2, FBXW5, CD63, BRS3, PPP2R2A, RALA, KRT19, TLR3, ESR1, KCNN4, CTDSPL, EPCAM, CDC25B, CASP4, MAP1LC3B, DNAI7,
VCAM1, JOSD1, ZNF875, PPM1D, CACNA2D2, GLB1, SLC29A1, CTNNB1, XBP1, PLK2, DUSP1, KNG1, MMP1, WWOX, MRPS7, PDCD4, DAB2, RACK1, HPSE, TM4SF20, DLC1, PALM3, SAT1, PTPRD, CCL5,
RBL2, STAT2, SARS1, FOXM1, SULF2, ACKR5, NR1I2, TRIB2, NMB, IKBKB, ABCC4, ZEB2, MAPT, NDRG1, TIMP1, HNRNPK, FBXO17, GADD45B, SOX2, GINS3, FUT8, CTSB, SFTPB, SOCS3, CD82,
CLDN1, NOS2, CLDN7, ISG15, NHERF1, TCTA, MYO19, IRF1, C19orf48P, DESI2, CD59, TFPI2, LAMP1, MMP10, PTPN11, GSK3B, TF, KRR1, NOTCH3, PPIA, ERN1, E2F3, MUC4, DKK3, AHR,
SESN2, SFN, CENPE, CCNY, HNRNPA0, PIGR, ENO1, BUB1, TSPO, PCBP4, NOTCH1, RASSF5, GORASP1, TXNL1, PRMT1, KLF6, SLC17A9, GSN, IRF7, CCR3, MINDY3, TMEM88, ARMC8, PRDM5, BAP1,
PARP2, PPP1R13L, TOPBP1, PARG, EIF4E, TGM2, RNF111, MIR192, TLR5, LRRC24, SKP1, GRPR, ITGA2, TYMP, IGFBP7, PIAS3, TM4SF1, PPP1CA, NEDD9, CD55, AKR1C1, IL4, ETS1, ABCC10, WNT2,
SFTPA2, RBM27, NUCLEOLIN, TBC1D8, SFTPD, HPCAL4, KIR3DL1, PTGER4, HADHA, GSS, SNRPB, NOTCH4, DNMT3A, ING1, NFATC2IP, SLC25A21, SLIT2, TLR2, ERCC5, TOMM7, PCBP1, AQP5, MIR210, SPP1, HSPA8,
SMAD7, ATF3, USP30, ASCL1, EREG, PTGS1, CXADR, ID3, CARD17P, CEACAM6, TIMP3, BHLHE23, ID1, ECE1, TK1, REL, CHRM3, MCL1, OPRM1, PTPN12, SEMA3F, MIR203A, BBC3, MAGOH, MED23,
HSP90B1, TAGLN2, HMGB1, CRK, LGALS1, RBM8A, BABAM2, SPHK1, EIF3A, HDGF, AKR1B10, SULF1, FGFR1, FAM133A, IL20RA, ASB12, FPGS, SAMD14, ACO2, EIF5A2, DYNLRB1, JUND, ELAPOR1, MAGOHB, FTH1,
XRCC5, CDCP1, EPAS1, RPS15A, PLA2G1B, MTAP, MGMT, SERPINE1, METAP1D, BUB3, HS3ST3A1, RBM6, SHPRH, CD80, BMI1, BRD4, CREBBP, MDC1, CIP2A, RARG, LGALS3BP, ALDH1L2, SRSF2, ENO2, DACT2,
HBEGF, SQSTM1, ASAP3, CDA, FTL, DDIAS, ITGAV, PHLPP2, KRT18, IL2, RCVRN, PLA2G2A, TUBG2, GDF15, BATF2, CXCL12, KCNQ1, TMPRSS4, CCNE2, MED19, ADIRF, FUT3, TGM1, FBXW7, CXCL1,
PRR13, MIR31, CDK20, PPP6C, MYD88, SHISA2, PPP5C, P2RY6, CCPG1, EDAR, DAPK1, PSMD2, TNS1, SEMA3B, BSG, XRCC4, PTGR2, AK6, ITGB1, ADARB1, ARIH1, BUB1B, MSN, PKM, CSRNP1,
PPP3CC, CHGA, STK3, ELAVL1, CERS5, CAPN8, LATS2, COMMD1, CRKL, PPP2CB, SDHAF2, SLC71A2, TOB1, UBB, FZD8, MIR93, SMG1, PLA2G10, HGF, GPC5, PLAAT4, PSEN2, VPS26B, ACTB, S100A4,
WT1, PARP3, IREB2, SFRP1, SPINK6, SLC4A2, HDAC2, CDCA7L, PPEF1, MAVS, DDX19B, ENDOG, HLA-A, CT47A9, TOMM5, BMP2, MIR197, PPP1CB, CCL13, CASP5, BAG1, MBTPS1, PDE4A, ELMOD2, PTPN13,
INS, IFIT2, GRB2, NANOG, MME, SLC35B3, MIR145, MPP3, NCOA4, PPP3CB, STAT6, IL22RA2, ROS1, ANXA4, ACTG1, CASS4, MIR183, GJA1, DKK1, IGFBP2, LOX, CXCR2, E2F4, HADHB, ACO1,
ABCE1, CD24, PGF, NFE2L3, AKR1B1, CD9, CDC6, KDM5B, PPP1CC, PRDX6, AKR1C2, PTRH2, PRKN, TOP3A, PI3, TMEM135, SNAI2, COL4A2, IGDCC4, PHKG1, TFRC, IL17RC, ABCC5, GTF2H2, TNFRSF10D,
KCNE3, SLC29A2, SEMA4B, USF2, TRO, CHRNB4, PPP3CA, STK26, SVIL, SLC28A2, CHD5, TSG101, SOX4, FGG, CHD6, ILK, TMEM100, RNASEH1, CENPF, CXCL6, LCN2, TMPRSS11D, SST, UBC, PPIG,
XAF1, VTCN1, DNAJC1, CD40LG, AKAP12, CXCL3, MAP2K4, CAPN12, SLC34A2, KDM1A, BUD23, BAD, ANG, CYP4F2, EEF1A2, MKI67, NKD1, RXRA, RPS27A, RASSF7, STMN1, PPIE, HINT1, CA4, VPS26A,
TCF21, PSME3, CD40, NTS, RNF146, UNG, PLD2, GART, NPS, ARHGDIA, PPP4C, GPRC5A, ESR2, MRM2, CDC42, RAP2A, BNIP3, CCR7, SMARCA2, UBA7, OVCA2, PAX9, IFNA2, MAP2K3, IL22,
ARID2, RPL19, RNF144B, BTG2, ALOX15, ATP11C, EP300, DRAM1, ZNF580, S100A2, DDT, FOXA2, S100P, FAM3C, DERL1, CBR1, TMPRSS2, MSH2, ALDH3B2, MECP2, CPNE3, BTRC, FTSJ3, TGFB2, EFNA1,
TRADD, ABCC2, ADAMTS1, CTSD, AKR1A1, SPP2, TBC1D10A, TIMM8B, DHDH, KCTD10, DMBT1, PPP2CA, FBXO45, ALKBH2, CCL26, KRT7, ARIH2, CDKN2D, TRIM31, IL15, CXCR1, SDC1, MEOX2, IQGAP3, MST1R,
HDAC3, FAN1, RBMS1, MMP14, LRRC8A, EIF4B, KDM5A, PPP2R5B, RARA, FOXJ3, ANKRD49, KRT75, TXNDC5, HYAL3, LGALS3, BCL2L2, ZBP1, IFIT1, RAD50, ARHGAP10, PPARA, ZNF12, ATG7, F3, NRP1,
TSC2, DDR2, GLYCTK, RDX, ZNF160, XRCC1, TFAP2A, ATF6, RPL23, PTPN23, FCN2, ERLEC1, MAPKAPK2, CTCF, GPR19, MPHOSPH9, METAP1, LCMT1, VILL, HMGA2, SCGB3A1, ITGB4, TBX1, FGFR2, CYLD,
FGF7, PARP4, CBR3, TSPYL5, VDR, ACER2, ESF1, ESRP2, DAB2IP, CASP6, SCNN1G, TBXAS1, TCF3, REN, SLC28A3, HPGDS, EVA1A, RASSF10, VRK1, HLTF, UQCRFS1, ITGB5, PRDM2, SLC35F2, ATG12,
HBA2, XAGE1B, CDKN2B, ACTN4, USP3, S100A11, GABPB1, MIR190A, WEE1, GGT5, MIR107, TM4SF4, ESM1, S100A13, MAD1L1, PTAFR, MAP2K6, CFL1, SNRPE, SELE, ILKAP, BCL2L13, CA9, ASH1L, IL3,
TSPYL4, SEPHS1, GPBAR1, DNASE1, GSTM2, PRKAA2, HSPBP1, MRGPRX2, PPP1R13B, COPS5, TRPC7, OCA2, EIF4H, GLRA2, ROMO1, LGALS8, WNT3A, VDAC2, ARPC5, KIN, ROBO4, SORBS2, GSTM4, HBA1, SNW1,
NME1, KNTC1, CERS2, POMC, GCG, GPX6, GPX8, CR1, CMC2, INHBA, ITIH3, KREMEN1, FOXP1, CD4, MYCN, ZNF224, GPR162, PYY, LPAR3, FUT6, LAG3, SLC44A1, TRAT1, ALDOA, GSTM3,
XCR1, GABBR2, UGT1A10, PTBP1, UGT1A8, TMSB15A, B4GALT6, FECH, NOX5, ZNF222, SIGLEC10, EFEMP1, FDXR, GPX7, CASP10, U2AF2, RCHY1, MDM4, MT1X, GPR119, APC, GLP1R, CAPRIN2, HERPUD1, RNASEH2A,
FAF1, GGT6, BTG1, CLIC1, GGTLC1, THOC1, BAG3, TUBG1, BCAS2, GGT7, AKAP13, PAK1, ADCY10, DPP4, PALS2, EPRS1, MALT1, CEBPG, SLC26A4, DIRAS3, CCAR1, ST13, KCNK1, SCP2, SKIL,
PDIA4, HDAC4, MMUT, CYP2B6, FUT4, ADCY2, MGAT4C, BEST4, ADGRL2, SULT1A4, GHRL, GIP, TENM2, PAX5, KLF5, DDIT4, CX3CL1, SLC36A1, FUT5, IGF2, KIR2DL4, ALKBH3, NUMBL, CALCR, SHISA3,
ZNF148, CTLA4, HDAC8, RPL39L, CLDN4, CLDN11, DPYD, RAD9A, GOPC, TUBD1, PBX2, MND1, COTL1, CYP2F1, FKBP8, RNASEL, DDX21, ADGRG1, CNTROB, SLC7A2, RND3, PMEPA1, PLP2, NFKBIB, AMBP,
PLCB4, ADGRL1, SLC22A3, RPTOR, KCNK5, TRIM15, SLC22A2, RPL39, ICAM4, CLSPN, LAP3, TM4SF5, YY1, CDAN1, MIR100, MYH14, SLC25A23, IFIT5, SKA1, RNF6, THY1, GPR65, LIMK1, TGFBR3, CBS,
DCLK3, SLC6A14, NRXN1, DNAI2, TUBB4B, MAP3K14, CCL3, PEBP1, MSLN, BCAR1, CENPW, NIPSNAP1, SLC6A1, SULT1A1, ANKK1, LYZ, REST, GRHPR, RNASE3, AQP4, CERK, TNFSF12, NTPCR, CD48, TFPI,
UTP20, STYK1, WASF2, FOLH1, ANLN, TLE5, WDR45, FCN1, SCN3A, DCAF1, CDK7, NECTIN1, GPR32, KMT5B, PHF13, CSPP1, VSIG4, HDAC5, HMGN5, CYSLTR2, CPA2, AFDN, SLC22A1, APOL2, MTA3,
TP53BP2, SLC39A8, IQCB1, ATF1, RBP2, FLT3, DNASE1L3, GOLGA2, IL4R, HLA-E, TRAF6, PDCD5, USP33, TIMELESS, IL4I1, CCL11, SIGIRR, NECTIN4, SERPINB5, PRIMA1, GLP2R, IL17RA, S100A7, CTR9, PTPRG,
ABCC13, GPAT3, LIMD1, CLDN14, CIDEB, SCN8A, MAPRE1, HNRNPA3, HSD17B1, FBXO43, SLC7A7, PARK7, BMX, CCNG2, PCSK1, DRD5, CCL17, BEST2, NUPR1, DKK4, KCNJ12, SOCS2, GRIN3B, SLC7A6, CALR,
HOXA5, CYP26A1, SLC7A5, HMGB2, SLC12A1, CSNK2B, RYK, CYP24A1, KCNMA1, SLC7A1, MMP3, STC1, EMP1, IL2RG, INSR, NBPF10, CDH11, EEF1A1, CPA1, MAP3K20, TRAF4, CCL21, FZD7, BSND, LTF,
HCK, FZD2, MX2, RPL11, FFAR2, PTPRB, SLC7A4, FFAR4, CSAG3, CSAG2, USP10, GABRE, TAMALIN, MVD, VIP, PTGFRN, THAP1, JUP, SLC4A4, BMP8B, PNP, TNFSF9, GALR2, ESPL1, HOXA1,
AGR2, DLAT, LRPAP1, B4GALT7, BACE2, KLK8, LGALS7, SAMSN1, PHB1, SNRNP70, VCP, EIF2B4, RRM2B, GAB2, PYGL, SLC25A19, KCNJ16, CYB5A, PHLDA1, GNG11, FCGRT, UGT1A3, CDR2L, TCL1A, ALPG,
DCLK2, ALPL, ALPP, GHSR, OMG, PIGA, HMOX2, CLCN6, PTK6, MGAT3, GPD2, CXCR3, CX3CR1, ETV4, TAS2R9, GRM8, PCSK4, KRT4, OR6B2, GPX2, LPO, PON3, CYSLTR1, INPP5K, GSK3A,
TCF7L2, CD58, SNX3, STK38, MELTF, KCNQ5, CHST11, DKK2, PIN1, PKN1, UGT1A7, UCHL3, XRCC2, ADAM8, IVL, COL3A1, RPS6, UGT1A5, MSGN1, CDH6, CDH5, UGT1A4, FOXO1, GNAT3, IL12RB2,
DPH1, ARNT, ANTXR1, ST6GALNAC3, C5AR1, OR4F29, AZGP1, HSF4, MYH2, UGT1A9, PCSK2, BMPR1B, NUMB, RAD51C, CD160, BRIP1, PON2, AMER1, ULBP2, PVR, SCGB1D2, PHPT1, CCK, PAX2, SLC18A3,
SYCP3, RNASE1, ARID1A, UBE2K, GRIK4, PTH, MAPKAPK3, CSF1R, KCNJ3, ULBP1, CORT, CNTN3, DYNLT4, HYOU1, AKR1C4, PDGFRB, ATP5PO, PPY, FAU, FSCN1, S100B, IL23R, RAD51D, VRK2, NPM1,
SMAD5-AS1, DSG3, NHP2, RAPGEF4, TNFRSF6B, C3, HPRT1, YWHAE, CUL1, GCLC, CST7, NMI, MMP12, PFN2, ENOX2, HMGCR, TCL1B, TSN, ACTC1, TRERF1, TPBG, SCARF1, RPS7, IL9, ADRB2,
CABYR, B2M, A4GALT, PPIF, ATRX, BHLHE40, LETM1, JAK3, H2AC14, H2AC7, H2AC12, GAL, SELP, H2AJ, IRAK2, PNO1, MACROH2A2, CCNA1, AR, HTR1E, GZMA, VPS72, OPN3, H2AC17, H2AB1,
ADM2, H2AB2, H2AZ2, H2AC11, ADK, E2F5, MGAM, PLA2G2D, NAPSA, ITGB3, CSGALNACT2, SFMBT1, MIR222, H2AC8, H2AC4, ABCB6, IFI35, DSG1, DHX15, NGF, CCL27, MAPK11, SIL1, MYH7, FKBP4,
SLC25A18, CHAT, MCM2, RNF17, CFH, LPAR5, PBRM1, ICAM2, PTPRK, MYOM3, MAEA, ROR1, IFITM3, SNRNP200, APLF, RAB11FIP1, ARHGAP17, ANO7L1, CCDC88C, NKRF, SLC3A2, SDC4, NKAIN2, POPDC1, P2RY11,
PPAN-P2RY11, FLNB, ATP6V0A1, PLCB3, PTPRE, TRPA1, GNA15, COX7A1, IGBP1, SASH1, MACROH2A1, EN1, DVL1, GNA11, DIXDC1, AGER, HOXD10, ASGR2, CCNI, ATIC, IL31, ADAMTS12, NOS3, PTGDR2, CD3D,
ACAA1, GC, CSF1, GPRC6A, TAP2, FFAR1, TCF7, BBS9, ACP3, HTR1B, IGKV1-17, CXCL11, ACAA2, GCGR, SRPK2, CD99L2, HRH1, CD83, SELL, AVIL, MARS2, TNC, NCAM1, FTSJ1, BIK,
EPB41, IGLV3-19, TBX5, MARVELD3, MCM7, CDH4, ANXA7, GOT2, PDGFB, PDE12, GAST, PTPRU, PSMC6, CD5, ESAM, GSTZ1, FAT4, BNIPL, L1CAM, HLA-DRB4, RETREG1, CD2, NDUFS7, BCKDHB, WDR13,
SHANK1, IGIP, PRTG, AMFR, TSNAX, CAGE1, LRPPRC, PINX1, BCAR3, DACH1, IFNA6, FANCL, LCK, PRDM16, CHUK, DSP, FGL1
